NCI 460
Homo sapiens, Harmonizome dataset BioGPS Cell Line Gene Expression Profiles

Set type: cell line
Association: gene-cell line associations by differential expression of gene across cell lines
Measurement: gene expression by microarray

High expression (583):
PAK3 HOPX CTIF KIAA0319 CABYR KLHL11 KCNE4 GLP2R COL4A6 PISD CLEC1B OAS1 PTPRD ANTXR1 TBXT SPX DEFB1 TRMT2B GALC ABCA8 OLFML2A CDH11 CDH10 EPB41L3 CDH19
PPP1R3C PDE7B GLCE GREM2 SPATA7 PDE4D PRAMEF10 SLC39A8 HPGDS LIN7A CCDC68 VWA5A GNB5 OR1A1 DRP2 NOTCH3 COL4A5 SCCPDH DST PLCB1 PAPPA2 EXO1 AGFG1 KIFC3 RFK
FAM20B DGKD CTSC PSD3 RGS2 MFF TMX4 AKR1C1 SMYD3 IARS2 COQ9 NDUFS1 PSME3IP1 LGALS8 GLRX DPY19L1P1 GTF3C3 AKR1C2 FGF13 PLD1 H4C4 SCN3A SERPINB2 GSAP EFNA5
SLITRK5 CYP4F11 CXCL5 DLG2 ADGRG2 ADAM23 CTNND2 SLC47A1 COL8A1 PART1 PIP ZKSCAN3 AKR1B10 IL18R1 ABCG2 FBN2 ALDH3A1 KLF15 AMELY EGF ABCC2 SPTBN4 CSGALNACT1 FGF21 THSD7A
SEMA3A CXCL1 F2RL2 TNFAIP2 PGAP1 RPS4Y1 SLC44A1 FNDC8 CREM DYNC1H1 RAB20 LRP8 TOR3A GRAMD1B OCRL SPTSSA SRC CASP7 ADPRM APOOL DPY19L1 CPS1 SLC16A4 P3H2 NDUFA10
TNFAIP3 NHEJ1 BBIP1 PGD SLC6A6 NBAS NQO2 ARL4D SMOX TTC31 MAP3K13 OR10H3 KLHL3 DDX3Y SH2D2A HHIPL2 EPHA5 CAVIN2 RTN1 RUFY2 AOAH SP140L NSUN3 CAMKV PRKY
STAT4 PLA2G7 ADAMTS6 ACSS3 PGK2 CSNK1G1 ATF6 GSTM1 VPS37A TAS2R10 NOL3 HMGN5 FLT4 SRGN COL5A2 PTCD2 CD55 CHD1L CTSL ZBED1 BMP6 GSR CDH7 CREG1 ASPH
TMEM144 ICAM5 TXLNGY RNPEP CES2 MOB4 EIF3A FKTN NXPH4 PAPSS2 TENT5A GUCY1A2 ARMCX5 AKR1C3 CIAPIN1 EPHX1 ANK3 GLA UCHL5 MYOF CALM1 ESM1 GPR63 NR0B1 SH2D4A
CSF2RA GNA14 PDE1A MTHFD2L OSGIN2 HSD3B1 MYH2 KDM5D DENND3 TMEM100 MBTPS2 FAM153A TSPAN7 RNF122 SLC7A2 ENOX1 HFE ACBD4 FGF14 GPR65 PELI2 FLRT2 ISG20 SORBS2 NPHP4
ARHGAP24 CEP72 MRPS2 AGA BZW1 PBX1 PSMD11 SEMA3D DRD4 NAMPT SPOCK1 ZBTB14 CDK5RAP2 LAMC1 ACAD10 HSF4 CHMP1B EFEMP1 MAPKAPK5-AS1 ACACA SLC48A1 KRT38 MPPED1 SLC25A6 DUSP12
ASCC1 CXCL8 PRDX1 NPAS2 SPP1 PNMA1 OSGEPL1 CUTC METTL8 CLCA1 PDE4B C7 ANG PCBP3 SLC16A6 TMC7 SERPIND1 BEGAIN GASK1B PDE3A NTSR1 HDAC4 NPR3 ASB9 NR5A1
AADAC GABBR2 CER1 IL23A UTF1 CKLF RPS14 CHRM2 DARS2 TBCE MPHOSPH9 KIF14 LAX1 ITPK1 TSKU PROCR DDX10 UBL4A WARS1 SOWAHC FBXO24 RNASEH1 COPZ1 FAM110D SEPTIN10
IDH3G RBM12 PPP2R5C DGUOK EFHD2 TNPO1 TMEM254 LAMA5 KCNQ1DN TCF15 EDEM3 HJURP PSMD4 DTWD1 SNCA ATP5F1B POM121 PDE3B PRKD3 ABCB6 MCL1 ALDH3B1 TDP2 IREB2 FOXC1
LIMCH1 CASP8 UGDH PDHX TARBP1 MRPL24 CSTF2 ACADS PLGRKT CHGA HTATIP2 WDR25 LAMC3 VAMP1 GFRA2 SERPINB5 TLR6 GABRE INSL4 MAP7 NDUFS4 CTSG CCDC30 B4GALT6 ETV1
MFSD11 MATN1 ACOT13 DEPDC1 UFC1 RUVBL1 CAST GLTP TRAPPC2 PRKAG1 TMEM212 PRKN PLA2G4A CATSPERB HDDC2 SSR2 DNAJC12 TBC1D8 GOT2 RNF19A QPCT TOMM20 PITPNC1 DUSP22 TRIM16
MARK4 NUBPL GSTM2 RBM17 NUDT11 EPRS1 RO60 MOAP1 FRMD4B GSTA3 ALDH3A2 OGA DNASE1L1 PDE8B CGREF1 CCR3 UCK2 N4BP3 DPH5 GNAZ SRPX2 MN1 CD48 IL1A LGSN
RPH3AL CRLF1 TSPAN8 S1PR4 PDE10A GTF2H2B SELENBP1 PRKX CYSLTR2 IMMT ADRA2C USP49 SPG11 CAPN10 TEX15 MAP2K6 EP400 RPS23 IBA57 LGTN CYP2U1 STX8 NEIL3 FST PPT1
GNPAT MPP3 ANKMY1 METTL22 CRTC3 ITGB5 DND1 ACAT1 GGTLC2 SLC20A1 GEMIN8 KIAA0485 ABHD10 HADHA KLF4 MAPK9 RBMXL2 GML MECR PHF20 RBP3 FH GLB1L TSC22D1 MRPS27
DNAJC4 ZNF652 TESC NPR1 MRPS16 UQCRC2 BCAS1 LGI2 GUSBP3 PHKB SIRPB1 S100P ITGBL1 AGR2 NRCAM CFHR2 KLK1 TGM5 PRR5L ZFP69B AVIL SMAD2 ASH1L WSB1 IRS2
SLC16A7 EIF1AY RDH8 ZNF586 CCZ1 GSTM3 PCCB DNAJA3 CBFB SERPINB1 DOCK4 CLIP1 NDUFB8 GOLM1 MEPE TXN AFG2B SECISBP2 GNAS LARS1 TRA2A CYP1B1 DIPK1A KYNU LOC100127972
OXT DCTN2 SLC2A3 PRDX6 R3HDM2 LPGAT1 DAP3 CNIH4 NHLRC2 CIAO2B DMXL2 RAB31 CDADC1 MOGAT2 AURKA ANGEL2 SCN4A LIF CHP2 PROP1 TFPI2 TUBGCP4 CCL4 DOCK1 CACNG5
HR TRAPPC12 CXCL2 ATP2B2 CADPS2 TBC1D19 PCDH9 TAOK1 VCX2 IL6 ZSCAN31 FZD4 KCNK2 HHEX DMC1 VWA8 ITGB8 UXT DENND1B PPP1CB NQO1 FLNB CYP3A4 SNORA21 OGT
PFDN2 SHMT2 OPN3 TRPV6 GSTT1 DHRS7 INVS NCOR2 PELP1 CKMT2 AIFM1 LRPAP1 CTNNAL1 PIR SOCS3 POMC CFAP74 MT3 IL3RA PEMT TCTN3 ECPAS C1QTNF3 TALDO1 BUD23
TIPRL RPS14P3 THBS4 MTRR TPD52 THG1L CHD1 SLC25A5

Low expression (284):
KANSL3, CAT, RNF111, DNAJB6, LRRC42, AFF1, FAM89B, CHCHD2, TPP1, TMEM184B, RAB1B, KYAT3, TUT7, RYBP, ARHGEF18, MAD2L1BP, PTPN1, DDA1, CCT6A, POP1, PPFIA1, PHC2, HIRA, GPATCH1, SEC61G,
CSNK2A1, C11orf68, PINK1, RALBP1, RRAGC, ATP6V1H, UBXN6, AFF4, RAP1A, TSC22D2, GTF2H1, CAPZB, SIAH2, TMEM127, MCCC1, CALM3, PLEKHF2, LSS, NCOA6, RUBCN, RNF146, TRAPPC3, MICALL1, TPRA1, TRIB1,
EXOSC4, ZFAND3, N4BP1, PDLIM7, SPECC1L, ZNF408, CNOT4, DDX19A, SYNJ1, CSNK2B, TMEM222, FBXL4, VOPP1, ISG15, ERI3, CBLL1, RNF139, RAB5C, RGL1, HSF1, KPNA6, SENP5, ZNHIT6, TJAP1, SUPT4H1,
CFDP1, SPPL2B, CDKN1B, CDC5L, CPNE1, CBY1, MYNN, PEPD, CDK19, DNAJC3, SON, MEF2A, FNTA, NUP62, GSDMD, ILK, TEX264, SMURF2, WDR6, NFIL3, CDC34, CNBP, BANP, SCRN1, CLP1,
OPTN, ELOC, SCAMP4, SLC35A5, C11orf58, TRAPPC2L, ZC3H3, KLHDC3, BCAP29, POLR2F, RFXANK, JOSD1, GATAD2A, KLHL21, ZW10, WFS1, SGCE, PRKD2, TLE1, TBC1D10B, RELA, ARID5B, RRP9, UBE2W, TACC1,
CAP1, PANK4, GNG5, CWC25, RAP1GDS1, PHF1, RPS6KA4, MAS1, CFL1, ZNF266, EIF4G2, AP1G1, RDH5, OSBPL11, NIP7, BRPF1, SAE1, ELP4, GNL2, DNAJB12, FOXN3, ORC3, MORC3, MED28, PUF60,
ARMC8, ELOA, PAF1, ZMAT5, ARHGAP1, AKAP8L, NCOA2, CDK2AP1, CNN2, HNRNPH1, SART1, ESS2, CRBN, CREB3, TBC1D2B, TMEM50B, PTPRU, GADD45GIP1, DEXI, SAFB2, MEA1, ZMYM4, ADAMTS12, RER1, HDAC1,
CD164, NAPA, TBCC, ACP2, COMMD9, WIPI2, OXR1, PODXL, CPQ, CDH2, TMEM184C, SLC25A23, DGKZ, LMO4, TIPARP, ZZZ3, DDB1, ZBTB48, NUP50, BRD1, DNAJB2, RANBP9, UBA5, CYB561D2, SMARCB1,
PTOV1, ACTL6A, FYN, KPNA1, QRICH1, NXF1, CCDC86, EFNA4, SIK3, MED15, KHSRP, JUN, ARPC4, RBBP4, PICALM, BABAM1, CHIC2, WDR82, AP3D1, LANCL2, C22orf46P, CTAGE9, RSF1, ATP6V0C, B3GNT2,
BRMS1, UTP11, TFPT, OBSL1, PHACTR2, BTNL2, TRIM37, SWAP70, CSNK1G2, RABAC1, SNN, SPHK2, DBN1, PTTG1IP, NEU1, CTR9, CDV3, COPE, ARFIP2, PRPF19, FBXW11, APBA3, POP4, PSPH, NCDN,
DCAF15, ZHX2, SLC2A8, WDR47, DCPH1, CLPTM1, ILRUN, EHMT2, ATP6V1C1, NUBP2, UBE2E1, ANKS1A, NSF, KPNA4, LINC03124, CELF1, MUM1, STIMATE, PTPRK, PEG10, BMI1, SP3, KDELR1, ZNF217, ZER1,
EBAG9, GFRA4, PRMT2, CD47, RNF40, BTN2A1, CUTA, BTBD1, ABHD5
